Organism: Homo sapiens
Source: miEAA, GO Annotations indirect mature

microRNAs (33):
- hsa-miR-10b-5p
- hsa-miR-125a-3p
- hsa-miR-1297
- hsa-miR-146a-5p
- hsa-miR-15a-5p
- hsa-miR-16-5p
- hsa-miR-181a-5p
- hsa-miR-182-5p
- hsa-miR-186-5p
- hsa-miR-192-5p
- hsa-miR-193b-3p
- hsa-miR-20b-5p
- hsa-miR-21-5p
- hsa-miR-212-3p
- hsa-miR-215-5p
- hsa-miR-24-3p
- hsa-miR-26a-5p
- hsa-miR-26b-5p
- hsa-miR-335-5p
- hsa-miR-34a-5p
- hsa-miR-3942-3p
- hsa-miR-4465
- hsa-miR-4726-3p
- hsa-miR-4760-3p
- hsa-miR-483-3p
- hsa-miR-484
- hsa-miR-498-5p
- hsa-miR-500b-3p
- hsa-miR-610
- hsa-miR-6501-3p
- hsa-miR-6802-3p
- hsa-miR-6872-3p
- hsa-miR-99b-3p

microRNA set: BRCA1-BARD1 complex (GO:0031436)
